# GO0042074 cell migration involved in gastrulation

Organism: Homo sapiens
Source: miEAA, miRWalk GO mature

microRNAs (13):
hsa-miR-124-3p hsa-miR-122-5p hsa-miR-9-5p hsa-miR-340-5p hsa-miR-335-5p hsa-miR-16-5p hsa-miR-628-3p hsa-miR-185-5p hsa-miR-26a-5p hsa-miR-92a-3p hsa-miR-221-3p hsa-miR-940 hsa-miR-7-5p
